Organism: Macaca mulatta
Source: Gene Ontology annotations
Aspect: molecular function
Evidence codes: IBA biological aspect of ancestor; IEA electronic annotation

Genes annotated directly (3):
- ARHGDIA: enables, IEA; IBA
- ARHGDIB: enables, IBA; IEA
- ARHGDIG: enables, IEA; IBA

GO term: Rho GDP-dissociation inhibitor activity
Prevents the dissociation of GDP from the small GTPase Rho, thereby preventing GTP from binding.
Identifier: GO:0005094
Parent terms: is a GDP-dissociation inhibitor activity
